negative regulation of blood pressure
Homo sapiens, Harmonizome dataset GO Biological Process Annotations 2015

Any process in which the force of blood traveling through the circulatory system is decreased. (Gene Ontology, GO_0045776)

Link: http://amigo.geneontology.org/amigo/term/GO:0045776
Set type: biological process

Genes (38):
- SOD2 (superoxide dismutase 2)
- BMPR2 (bone morphogenetic protein receptor type 2)
- UCN (urocortin)
- NOS3 (nitric oxide synthase 3)
- GUCA2B (guanylate cyclase activator 2B)
- ADIPOQ (adiponectin, C1Q and collagen domain containing)
- ADORA1 (adenosine A1 receptor)
- ADM2 (adrenomedullin 2)
- NPPA (natriuretic peptide A)
- PPARA (peroxisome proliferator activated receptor alpha)
- ADRB3 (adrenoceptor beta 3)
- HRH3 (histamine receptor H3)
- BDKRB1 (bradykinin receptor B1)
- FFAR3 (free fatty acid receptor 3)
- CRH (corticotropin releasing hormone)
- BBS4 (Bardet-Biedl syndrome 4)
- ADRB2 (adrenoceptor beta 2)
- DRD2 (dopamine receptor D2)
- UTS2R (urotensin 2 receptor)
- ADRB1 (adrenoceptor beta 1)
- CNR1 (cannabinoid receptor 1)
- ABAT (4-aminobutyrate aminotransferase)
- SCPEP1 (serine carboxypeptidase 1)
- GCH1 (GTP cyclohydrolase 1)
- DRD3 (dopamine receptor D3)
- NOS2 (nitric oxide synthase 2)
- KCNK6 (potassium two pore domain channel subfamily K member 6)
- OXT (oxytocin/neurophysin I prepropeptide)
- DRD5 (dopamine receptor D5)
- AGTR2 (angiotensin II receptor type 2)
- GJA5 (gap junction protein alpha 5)
- UTS2 (urotensin 2)
- NEDD4L (NEDD4 like E3 ubiquitin protein ligase)
- IER3 (immediate early response 3)
- PRCP (prolylcarboxypeptidase)
- NOS1 (nitric oxide synthase 1)
- VEGFC (vascular endothelial growth factor C)
- MKKS (MKKS centrosomal shuttling protein)
